AN3CA
Homo sapiens, Harmonizome dataset CCLE Cell Line Gene CNV Profiles

Set type: cell line
Association: gene-cell line associations by copy number variation of gene across cell lines
Measurement: copy number variation by microarray

High copy number (33):
TBL1X MAP2K5 TECRL POPDC3 POPDC1-AS1 POPDC1 LIN28B RRN3P3 SMG1P1 NPIPB5 OTOAP1 LIN7B C19orf73 SNAR-G2 SNAR-G1 CGB2 CGB1 CGB7 CGB5 CGB8 NTF4 HRC TRPM4 PPFIA3 LHB
RUVBL2 CGB3 GYS1 SNRNP70 KCNA7 RAB3C SFTPA2 HLA-A

Low copy number (88):
- CREB3L2 (cAMP responsive element binding protein 3 like 2)
- LOC100130880
- PTN (pleiotrophin)
- CFTR (CF transmembrane conductance regulator)
- F13B (coagulation factor XIII B chain)
- DGKI (diacylglycerol kinase iota)
- SLC36A1 (solute carrier family 36 member 1)
- ATOX1 (antioxidant 1 copper chaperone)
- SPARC (secreted protein acidic and cysteine rich)
- G3BP1 (G3BP stress granule assembly factor 1)
- LRP4 (LDL receptor related protein 4)
- RIMS2 (regulating synaptic membrane exocytosis 2)
- FAM3C (FAM3 metabolism regulating signaling molecule C)
- SIRAL2 (SIR2 antiphage like 2)
- ACAN (aggrecan)
- NMUR2 (neuromedin U receptor 2)
- GRIA1 (glutamate ionotropic receptor AMPA type subunit 1)
- GLRA1 (glycine receptor alpha 1)
- FRMD6-AS1 (FRMD6 antisense RNA 1)
- ATG7 (autophagy related 7)
- MIR885 (microRNA 885)
- ZNF462 (zinc finger protein 462)
- BRK1 (BRICK1 subunit of SCAR/WAVE actin nucleating complex)
- FANCD2OS (FANCD2 opposite strand)
- CIDECP1 (CIDEC pseudogene 1)
- EMC3 (ER membrane protein complex subunit 3)
- LOC401052
- FANCD2 (FA complementation group D2)
- OGG1 (8-oxoguanine DNA glycosylase)
- BRPF1 (bromodomain and PHD finger containing 1)
- CAMK1 (calcium/calmodulin dependent protein kinase I)
- CPNE9 (copine family member 9)
- ARPC4 (actin related protein 2/3 complex subunit 4)
- TADA3 (transcriptional adaptor 3)
- JAGN1 (jagunal vesicle mediated transporter 1)
- PRRT3 (proline rich transmembrane protein 3)
- CRELD1 (CRELD disulfide isomerase 1)
- CIDEC (cell death inducing DFFA like effector c)
- PRRT3-AS1 (PRRT3 antisense RNA 1)
- IL17RE (interleukin 17 receptor E)
- VHL (von Hippel-Lindau tumor suppressor)
- GGT3P (gamma-glutamyltransferase 3 pseudogene)
- GHRL (ghrelin and obestatin prepropeptide)
- GHRLOS (ghrelin opposite strand/antisense RNA)
- LINC00852 (long independently transcribed non-coding RNA 852)
- CAV3 (caveolin 3)
- LHFPL4 (LHFPL tetraspan subfamily member 4)
- RPUSD3 (RNA pseudouridine synthase D3)
- MTMR14 (myotubularin related protein 14)
- IL17RC (interleukin 17 receptor C)
- SEC13 (SEC13 homolog, nuclear pore and COPII component)
- LINC00606 (long independently transcribed non-coding RNA 606)
- HRH1 (histamine receptor H1)
- SLC6A1-AS1 (SLC6A1 antisense RNA 1)
- RAD18 (RAD18 E3 ubiquitin protein ligase)
- TTLL3 (tubulin tyrosine ligase like 3)
- ARPC4-TTLL3 (ARPC4-TTLL3 readthrough)
- STMND1 (stathmin domain containing 1)
- SSUH2 (ssu-2 homolog)
- LOC439994
- TATDN2 (TatD DNase domain containing 2)
- LINC00312 (long independently transcribed non-coding RNA 312)
- THUMPD3-AS1 (THUMPD3 antisense RNA 1)
- SETD5 (SET domain containing 5)
- FRMD6 (FERM domain containing 6)
- SLC6A1 (solute carrier family 6 member 1)
- OXTR (oxytocin receptor)
- THUMPD3 (THUMP domain 3 tRNA guanosine methyltransferase)
- FAM157A (family with sequence similarity 157 member A)
- FAT2 (FAT atypical cadherin 2)
- ATP2B2 (ATPase plasma membrane Ca2+ transporting 2)
- SLC6A11 (solute carrier family 6 member 11)
- LMCD1 (LIM and cysteine rich domains 1)
- ZBTB20 (zinc finger and BTB domain containing 20)
- BHLHE40 (basic helix-loop-helix family member e40)
- COL18A1 (collagen type XVIII alpha 1 chain)
- LRRN1 (leucine rich repeat neuronal 1)
- CNTN4-AS2 (CNTN4 antisense RNA 2)
- MIR4790 (microRNA 4790)
- EDEM1 (ER degradation enhancing alpha-mannosidase like protein 1)
- BHLHE40-AS1 (BHLHE40 antisense RNA 1)
- TRNT1 (tRNA nucleotidyl transferase 1)
- ARL8B (ARF like GTPase 8B)
- CRBN (cereblon)
- PDE4DIP (phosphodiesterase 4D interacting protein)
- EGOT (eosinophil granule ontogeny transcript)
- IL5RA (interleukin 5 receptor subunit alpha)
- SRGAP3 (SLIT-ROBO Rho GTPase activating protein 3)
